Organism: Homo sapiens
Source: ChEA3 tissue library, hematopoietic
Content: genes co-expressed with the factor in samples of this tissue

Co-expressed genes (300):
RP11-793I11.1, AC006539.3, CNN2P9, RP11-114H24.2, HSD17B6, PAN2, IPPK, ANKS1A, RP1-130H16.18, TUBB8P10, GOLGA8CP, MTCO3P29, RP11-177C12.1, MTCO3P40, MTATP6P29, CYP4F36P, ERICH6B, GOLGA8G, RP5-966M1.5, RIPPLY2, NEPNP, RP11-136H13.2, RAB15, RBM22P5, NXT1P1,
HTR3C, RP1-81D8.6, LLNLR-271C9.1, TNN, CTC-360J11.7, ZDHHC20P2, CICP5, RP4-620E11.5, METTL21C, AC021106.1, RP1-152L7.5, GDAP1L1, AP000654.5, GOLGA6D, TPMTP2, RP11-241F15.3, LDHAL6FP, TRAV8-7, ATRNL1, RP11-447H19.4, RP11-757H14.2, KCNS1, AC011233.2, CCK, RP11-535E8.2,
AC023347.2, MTATP6P13, AGXT2, AC010150.1, CICP24, RP11-56H7.2, RP11-6L6.2, OR5AR1, RP11-64K10.1, KRT8P17, KRT87P, MYL6BP1, TDRD12, ARCN1, FAM217A, FAM90A14, YWHAG, SLC4A10, REG4, HLA-S, TMEM229B, RP4-687K1.2, ZSWIM3, MRGPRX3, RP11-90P5.1,
SH2D4A, AC113404.1, GOLGA6L11P, BBS10, MTCO3P5, JPT2, SRSF1, RP11-349A22.3, IKBIP, TEX44, MEMO1P1, RP3-454G6.2, RP11-793H4.1, OR6C6, SATL1, SWT1, PROKR1, RP11-1006G14.5, GOLGA8EP, RP11-1365D11.1, NXF4, POM121L1P, CSPG4P4Y, UBA5, MTMR6,
CANX, KHDRBS1, GCN1, CSPG4P3Y, NDC1, RP11-15H20.2, IGKV1-13, DNAH12, STXBP1, KPNB1, HSDL2, RP11-723O4.3, TLR3, NUCLEOLIN, LL0XNC01-221F2.2, TRBV7-3, RP11-366M4.19, ZBTB9, PRPF6, SLC10A5, PPIP5K1, GTF3C3, RAPGEF6, RP11-420O16.2, HNRNPAB,
USP41P, PTTG1P1, HSPA8, SQLE, DNMBP, PTP4A1P1, RALA, WASF1P1, TRPC6, RP11-356M17.1, IPO7, OR10AE1P, TRIM60P16, C6orf52, RP11-602M11.4, RP11-564D11.3, CAPRIN1, TMA16P2, BPY2, BPY2B, BPY2C, PTPRD, RP11-445P17.6, RPL12P44, SLC39A10,
CEP85L, RFTN1, ZNF664, FKBP4, ERLIN1, MTHFD1L, MAT2A, GRIP2, HNRNPA3, HMGCR, CSDE1, FKBPL, HNRNPA2B1, TGFBR3, GAL3ST3, MTCO3P9, MTCO3P43, PAICSP1, RP11-550I15.1, PRELID3BP6, PRCD, SLC39A14, NUCKS1, RPL13AP, FADS2,
SCD, CEP44, HMGCS1, DHCR24, HNRNPK, SREBF2, ZDHHC21, TESK2, SLC7A1, PPBPP1, YWHAQ, MARK3P1, RPL6, SERBP1, ZFP3, ZNF227, GAPDHP52, PIRT, ARHGAP25, SMC1A, RP11-510M2.8, ICMT, G3BP2, TCN2, PIP4K2B,
DEK, ARL9, STIP1, TRIM24, PTGES3, HSPA8P11, KCTD20, RP11-122C5.2, CDK1, BTBD8, ZSCAN1, MRPL12, TUBB, AC026369.1, SMYD5, TBCD, LMNB1, ZNF863P, RP11-20I6.1, YBX1, OR2A4, FADS1, RP11-27I1.4, POGLUT2, RP1-186E20.1,
RP11-748H22.2, TMEM129, WDR5, LRRC59, FASN, ATP1A1, SLC39A7, CELA2B, WDFY1, NAA50, SLC2A10, CIDEC, PREPL, HNRNPM, RP11-715F3.1, VMA22, RP13-492C18.1, CCNA2, CTC-428G20.1, SSRP1, HNRNPUL2, MRPL3, MEX3A, CAV3, PACSIN3,
EIF3IP1, GGT7, SUMO1P4, FEM1AP3, SLC5A6, TRIP12, CTHRC1, SPDYE21, U2SURP, JMJD8, CENPVL3, PPT2-EGFL8, TBC1D31, RP11-313M3.1, KRT18P51, AL133247.3, LRRTM4, ELAVL1, ANP32A, NAP1L1, FAM53A, LOXL3, GOLGA8DP, AC005722.4, EHBP1,
C9orf40, PRPF19, TRAV8-5, CTD-2290P7.1, RPS2P39, RP11-478C6.6, AC016724.6, TARDBP, RAN, APOBEC3H, ALDOC, INSIG1, RP11-212F11.1, EEF1G, DDX10P1, TOP2A, KRT8P12, RP11-385N17.3, JCHAINP1, NPM1, XRCC5, EIF4G1, LSS, RP11-92C4.4, SNRPGP6

Transcription factor: MSANTD4 (Myb/SANT DNA binding domain containing 4 with coiled-coils)
